Gene list: PMC4910120 F3
Species: Homo sapiens
Database: Enrichr library PFOCR Pathways 2023
Study: PMC4910120
Set type: genes read from a pathway figure of a published paper
Resource: https://pfocr.wikipathways.org/

Genes (12):
- IFNA1 (interferon alpha 1)
- IFNA2 (interferon alpha 2)
- IFNAR1 (interferon alpha and beta receptor subunit 1)
- IFNAR2 (interferon alpha and beta receptor subunit 2)
- IFNG (interferon gamma)
- IFNK (interferon kappa)
- IRF9 (interferon regulatory factor 9)
- JAK1 (Janus kinase 1)
- JAK2 (Janus kinase 2)
- STAT1 (signal transducer and activator of transcription 1)
- STAT2 (signal transducer and activator of transcription 2)
- TYK2 (tyrosine kinase 2)
